Organism: Bos taurus
Source: Gene Ontology annotations
Aspect: molecular function
Evidence codes: IBA biological aspect of ancestor; IEA electronic annotation

Genes annotated directly (1):
- UBA7: enables, IBA; IEA

GO term: ISG15 activating enzyme activity
Catalysis of the activation of the small ubiquitin-related modifier ISG15, through the formation of an ATP-dependent high-energy thiolester bond.
Identifier: GO:0019782
Parent terms: is a ubiquitin-like modifier activating enzyme activity
